negative regulation of DNA-templated DNA replication initiation
Escherichia coli K-12, Gene Ontology annotations

Any process that stops, prevents, or reduces the frequency, rate or extent of initiation of DNA-dependent DNA replication.

Identifier: GO:0032297
Synonyms: down regulation of DNA replication initiation; down-regulation of DNA replication initiation; downregulation of DNA replication initiation; negative regulation of DNA-dependent DNA replication initiation
Parent terms: is a regulation of DNA-templated DNA replication initiation; is a negative regulation of DNA-templated DNA replication
Regulates: negatively regulates DNA replication initiation
Aspect: biological process
Evidence codes: IBA biological aspect of ancestor; IDA direct assay; IEA electronic annotation; IGI genetic interaction; IMP mutant phenotype; NAS non-traceable author statement

Genes annotated directly (7):
- rplB (50S ribosomal subunit protein L2): involved in, IDA PMID:21288885
- dnaN (beta sliding clamp): involved in, NAS PMID:28168278
- hda (inibitor of reinitiation of DNA replication): acts upstream of or within, IMP PMID:11483528; IMP PMID:12730188 | involved in, NAS PMID:28168278; IEA; IBA
- dnaA (chromosomal replication initiator protein DnaA): involved in, IDA PMID:18284581; IDA PMID:21288885
- argP (DNA-binding transcriptional dual regulator ArgP): acts upstream of or within, IDA PMID:1429656
- seqA (negative modulator of initiation of replication): acts upstream of or within, IMP PMID:7891562; IGI with dnaA PMID:8011018 | involved in, IEA
- dps (DNA protection during starvation protein): involved in, IDA PMID:18284581; IBA

Complexes and other annotated entities (3):
- hda-beta clamp complex: involved in, NAS PMID:28168278
- DnaA-L2 DNA replication initiation inhibitory complex: involved in, IDA PMID:21288885
- dnaA-dps DNA replication initiation inhibitory complex: involved in, IDA PMID:18284581
